Organism: Homo sapiens
Source: miEAA, miRPathDB GO Biological process mature

microRNAs (8):
- hsa-miR-27a-5p
- hsa-miR-184
- hsa-miR-126-3p
- hsa-miR-206
- hsa-miR-708-5p
- hsa-miR-22-3p
- hsa-miR-196b-5p
- hsa-miR-33a-5p

microRNA set: regulation of fatty acid beta-oxidation
